Organism: Homo sapiens
Source: Enrichr library DisGeNET
Set type: genes associated with a disease
Resource: https://www.disgenet.org

Genes (104):
- ABCA1 (ATP binding cassette subfamily A member 1)
- ACE (angiotensin I converting enzyme)
- ACHE (acetylcholinesterase (Yt blood group))
- AGT (angiotensinogen)
- AGTR1 (angiotensin II receptor type 1)
- ALOX5 (arachidonate 5-lipoxygenase)
- ANXA5 (annexin A5)
- APOA5 (apolipoprotein A5)
- APOB (apolipoprotein B)
- APOE (apolipoprotein E)
- AS3MT (arsenite methyltransferase)
- AXL (AXL receptor tyrosine kinase)
- CCL2 (C-C motif chemokine ligand 2)
- CCR2 (C-C motif chemokine receptor 2)
- CD14 (CD14 molecule)
- CD163 (CD163 molecule)
- CD36 (CD36 molecule (CD36 blood group))
- CETP (cholesteryl ester transfer protein)
- CHI3L1 (chitinase 3 like 1)
- CX3CL1 (C-X3-C motif chemokine ligand 1)
- CX3CR1 (C-X3-C motif chemokine receptor 1)
- CXCL12 (C-X-C motif chemokine ligand 12)
- CXCL16 (C-X-C motif chemokine ligand 16)
- CXCR6 (C-X-C motif chemokine receptor 6)
- CYBA (cytochrome b-245 alpha chain)
- ENPP1 (ectonucleotide pyrophosphatase/phosphodiesterase 1)
- ESR1 (estrogen receptor 1)
- F5 (coagulation factor V)
- F7 (coagulation factor VII)
- FABP2 (fatty acid binding protein 2)
- FABP4 (fatty acid binding protein 4)
- FASLG (Fas ligand)
- FGB (fibrinogen beta chain)
- GAS6 (growth arrest specific 6)
- GNB3 (G protein subunit beta 3)
- GSTM1 (glutathione S-transferase mu 1)
- GSTM2 (glutathione S-transferase mu 2)
- GSTO1 (glutathione S-transferase omega 1)
- GSTO2 (glutathione S-transferase omega 2)
- GSTP1 (glutathione S-transferase pi 1)
- HDAC9 (histone deacetylase 9)
- HFE (homeostatic iron regulator)
- HGF (hepatocyte growth factor)
- HMOX1 (heme oxygenase 1)
- HOXC-AS1 (HOXC cluster antisense RNA 1)
- HOXC6 (homeobox C6)
- HP (haptoglobin)
- HPSE (heparanase)
- IL17D (interleukin 17D)
- IL1RN (interleukin 1 receptor antagonist)
- IL27 (interleukin 27)
- IL6 (interleukin 6)
- IRS1 (insulin receptor substrate 1)
- LCAT (lecithin-cholesterol acyltransferase)
- LDLR (low density lipoprotein receptor)
- LEP (leptin)
- LIPC (lipase C, hepatic type)
- LMNB1 (lamin B1)
- LPA (lipoprotein(a))
- MAP1LC3B (microtubule associated protein 1 light chain 3 beta)
- MARCO (macrophage receptor with collagenous structure)
- MBL2 (mannose binding lectin 2)
- MERTK (MER proto-oncogene, tyrosine kinase)
- MMP1 (matrix metallopeptidase 1)
- MMP3 (matrix metallopeptidase 3)
- MMP7 (matrix metallopeptidase 7)
- MMP8 (matrix metallopeptidase 8)
- MMP9 (matrix metallopeptidase 9)
- MRAS (muscle RAS oncogene homolog)
- MTHFR (methylenetetrahydrofolate reductase)
- NLRP3 (NLR family pyrin domain containing 3)
- NOS3 (nitric oxide synthase 3)
- NPY (neuropeptide Y)
- OR10A4 (olfactory receptor family 10 subfamily A member 4)
- PAPPA (pappalysin 1)
- PCSK6 (proprotein convertase subtilisin/kexin type 6)
- PCSK9 (proprotein convertase subtilisin/kexin type 9)
- PDE4D (phosphodiesterase 4D)
- PLA2G1B (phospholipase A2 group IB)
- PLA2G2A (phospholipase A2 group IIA)
- PLA2G6 (phospholipase A2 group VI)
- PLA2G7 (phospholipase A2 group VII)
- PLAU (plasminogen activator, urokinase)
- PLIN2 (perilipin 2)
- PNP (purine nucleoside phosphorylase)
- PNPLA3 (patatin like domain 3, 1-acylglycerol-3-phosphate O-acyltransferase)
- PODXL (podocalyxin like)
- PON1 (paraoxonase 1)
- PPARG (peroxisome proliferator activated receptor gamma)
- PPARGC1A (PPARG coactivator 1 alpha)
- RGS2 (regulator of G protein signaling 2)
- SELE (selectin E)
- SOD2 (superoxide dismutase 2)
- SREBF2 (sterol regulatory element binding transcription factor 2)
- STAT1 (signal transducer and activator of transcription 1)
- TAM (Myeloproliferative syndrome, transient (transient abnormal)
- THBD (thrombomodulin)
- TLR2 (toll like receptor 2)
- TLR4 (toll like receptor 4)
- TNFRSF11B (TNF receptor superfamily member 11b)
- TP53 (tumor protein p53)
- TRIB3 (tribbles pseudokinase 3)
- TYRO3 (TYRO3 protein tyrosine kinase)
- UCP2 (uncoupling protein 2)

Gene list: Carotid Atherosclerosis
